# CLRN1-AS1 (CLRN1 antisense RNA 1)

Organism: Homo sapiens
Source: LncTarD

Positively regulated targets (1):
- DKK1 (dickkopf Wnt signaling pathway inhibitor 1): Prolactinoma, ceRNA(miR-217), WNT/beta-catenin signaling pathway(+);cell proliferation(+);apoptosis process(-);cell autophagy(+);cell growth(+); PMID 31235696
